Organism: Homo sapiens
Source: miEAA, miRTarBase mature

microRNAs (9):
hsa-miR-32-5p, hsa-miR-155-5p, hsa-miR-92a-3p, hsa-miR-196a-5p, hsa-miR-24-3p, hsa-let-7d-5p, hsa-miR-92b-3p, hsa-miR-192-5p, hsa-miR-93-3p

microRNA set: NEMP1
